Gene list: Gli1
Species: Mus musculus (genes given as human orthologs)
Database: Harmonizome dataset JASPAR Predicted Mouse Transcription Factor Targets 2025
Description: GLI family zinc finger 1. This gene encodes a member of the Kruppel family of zinc finger proteins. The encoded transcription factor is activated by the sonic hedgehog signal transduction cascade and regulates stem cell proliferation. The activity and nuclear localization of this protein is negatively regulated by p53 in an inhibitory loop. Multiple transcript variants encoding different isoforms have been found for this gene. [provided by RefSeq, May 2009] (NCBI Entrez Gene Database, 2735)
Link: https://ncbi.nlm.nih.gov/gene/14632
Set type: transcription factor
Association: target gene-transcription factor associations predicted using known transcription factor binding site motifs
Measurement: association by computational motif search

Genes (2500):
SYCP3, PRAMEF7, DEFA6, SPIN2B, H2AL3, FAM9B, VN1R5, KRTAP4-5, EIF1AY, ZNF429, SPOP, ALYREF, RBMY1D, AMH, CYP3A5, GBP6, SERPINA1, ANG, OR4C15, MAGEA10, PRL, IFNA7, LOC107987479, OR5P2, SSX4B,
LY6S, MRGPRX1, SERPINA3, OAS1, POTEA, ZNF34, APOL3, LILRB5, CES1, OR4X2, ZNF780A, CYP4F12, CLDN34, ZNF845, UNC93B1, RNASE3, ZNF747, CLEC4C, UBXN6, CD300LF, SIRPB1, SYNPO, CSTA, OR2AG2, RTL8C,
SERPINB6, HSD3B1, PTPMT1, KLF18, CD209, DYNLT1, OR2T5, C4A, NANOS3, TRIM5, CLCNKA, OR10A3, KLRB1, KRTAP10-11, SPNS1, SERPINB3, TNFRSF10D, S100A9, HTRA4, TCP10L, MSANTD5, TCF20, CELA3A, AURKAIP1, RASSF3,
CXCL3, KRTAP4-3, OR5B3, THRB, PHYHD1, TCL1B, DNAH7, ALPP, PRSS2, CCL21, SNURF, ADRM1, DPEP2, SMIM44, SERPINB9, SDF2L1, GSTM1, SPATA31F1, GAPDHS, ZC3H7A, ZNF316, TMEM134, PCYOX1, SLCO1A2, CXADR,
PADI4, PTP4A1, UNC13D, H4C15, SUMO2, KLK1, NLRP4, RHBDL1, MPZ, PPP3CA, HNF1A, ENG, OR14A2, ARHGAP39, INAFM1, ETF1, CDC5L, C1S, MS4A6A, BCL2A1, SLC22A13, NT5DC2, KLHL35, SOAT2, KIF5A,
MMEL1, ZNF274, SHISA4, CD200, FAH, SERPINF1, GTF2H2C, GALNT14, SLC32A1, ETHE1, ZNF575, ABCC9, SYCP2, BCAS1, EIF4A3, S1PR4, ARHGAP9, GALP, LGALSL, PDZD2, OR14C36, MTA1, SCAI, PCK1, OR2A14,
PTGDS, PNCK, GNAI1, PTPRU, SNX6, RPS15A, TMEM184B, KLHDC9, IRGM, CXCL14, FCGR2C, GSDMC, GJD3, MYCN, PHF11, DDX59-AS1, CCM2, NAPSA, CLEC4G, RNF149, BGLAP, ADISSP, SPOCD1, PLIN4, ADAM15,
CDK5RAP3, NFYA, OARD1, HECW2, SURF1, SURF2, MORF4L1, FKBP2, OR7A17, PPY, WDR25, TCEAL6, C2CD4C, FAM178B, MKI67, NECTIN2, MORC2, SPCS3, PNMA6F, RCL1, ERLN, DNPEP, FPR2, ABCG5, MX1,
ARHGAP45, KATNAL2, SEMA6B, NMUR2, ADAMTS12, MTIF2, NSMAF, BEST3, ENDOU, CHMP2A, PFN3, VGLL2, PARP10, ZBTB47, MOCS2, KCP, FCER1G, ADGRB1, TAS2R14, BIN2, TMUB1, MRPL55, SEPSECS, CACNA1B, CABLES2,
CLASP1, MGAT4B, DDX18, ARC, SORCS3, RAB43, TSLIG3C, CYP1A1, DCAF6, DUSP12, ANKRD16, FBH1, OR10Q1, ANTXR2, PAFAH1B3, ACOT1, AKR1B10, TONSL, GPRIN1, ALG10B, CDH17, LONP1, GUCY1A1, CLDN2, ALDH1L1,
ARPP21, NPAS1, RMI1, TINAGL1, NANOS2, PDRG1, EVC, PARP14, CHD3, PRSS22, TMEM176B, PPP1R1B, MICALL2, STAMBPL1, TTC23L, WARS1, SLIT3, RNASEH2C, PLPPR3, ADAM8, RNF152, REXO2, TNFAIP2, SH2D3C, SLFN12L,
KBTBD11, ZNF561, SOS1, CLIC1, RNF26, CRACR2A, HSP90AB1, LOC112694756, ISYNA1, IFIT1B, TCTA, RHOA, GUCA1ANB-GUCA1A, GATAD2B, CNNM2, KRTAP5-11, B3GNT3, HS6ST1, CLDN12, RAB42, PRELID2, FARP2, SEL1L3, TM9SF3, FIG4,
TEX19, KIAA1191, DEFB132, SLC13A2, GPR3, CCDC88B, TEX44, FBXO31, ZFX, ESRRA, DMTF1, TTC34, SLC3A1, DTX3, SNX20, TECR, TTC9C, UBE2Z, PRRT2, LSM12, SLC38A1, ST20-MTHFS, PRICKLE4, MLEC, TRIM3,
OR8K3, BEGAIN, DNAJC11, GINS2, SOST, SLFN11, PSPN, CIDEC, RASGRP1, B4GALNT4, WNT4, RPS14, ANXA6, TAF6L, SULT2A1, CRTC1, VRK3, LAMB1, PRICKLE1, DEUP1, PAGR1, RNF220, BTBD7, GDNF, FBXW12,
FASN, TFCP2L1, ST6GALNAC3, PPP1R9B, PRSS38, ANKRD39, PIGU, GNG2, MYO1B, HIGD1A, GSPT1, CALML5, CHIA, HBA2, TTC39B, OR4B1, LZTS3, PRR23B, ZFAND3, PRXL2B, AGXT, SRGAP2, KNG1, DDX4, ACD,
ACOT9, CD55, SLC29A3, FTL, RFX2, GNPDA1, PRKAR1B, ECHS1, GTF2IRD1, CLDN25, ACSL6, GRINA, LMBR1, NUDT16, GIMAP5, RIPK2, ATP7B, MRPL23, ATPAF2, AUTS2, SEC14L2, PTK6, PPP6R3, RSPH9, KRT16,
KLHL38, LCN8, QSER1, PCDH11Y, PIP4K2B, RPRML, CILP, MAPK7, DRD1, SLC7A8, YJU2, KCNIP2, SCD, FYCO1, MROH2B, CHD1, DBX2, MYO1E, RTF2, SQSTM1, BCAM, CFAP251, MDK, TRIM36, SEMA4B,
PIKFYVE, KHNYN, TERF2, NDRG2, OR4D2, KCNMB3, GLI1, GRIK5, N4BP1, FAM236B, SLC4A11, RRP1B, NATD1, GCNT1, PTPN23, GRM7, MYO18B, SRSF6, RLF, UXT, CNGB1, NELL2, FGF1, GRK6, LTF,
CHD6, SLC39A5, UBL4A, FANCG, KCNJ14, C4BPA, AMN, DIDO1, HDLBP, SEPTIN2, CDC34, SUPT20HL2, ARHGAP8, MC1R, YTHDF1, STMN1, MAST2, DUS2, PRRC2C, ERBB2, MPC2, HNRNPUL2, LTN1, MOB2, MPP2,
ENO1, DNASE2, AMER3, RPL29, GMCL1, PABPC1L2B, ZNF22, WDR27, WDR89, SCMH1, FAM110D, VCF2, TGM2, NFE2L1, F2RL1, KRTAP13-3, NCOA6, GPR161, MYH14, HBEGF, GSTP1, LRRC3, GPRIN2, ZFYVE28, CFAP99,
ZBTB16, OR2AJ1, TRIM43B, PAQR4, PPIP5K1, ARHGAP22, SIAH1, SLC36A3, MEA1, DMBX1, KCNIP1, ABCB6, TACSTD2, RNASE1, LMNTD1, MYCBP2, RYR1, CDK18, KCNN1, IGF1, COL6A3, PCGF5, GALNT18, DNAJC5B, NKX2-1,
CPT1B, TELO2, BRWD1, RDH16, ZSCAN25, HECA, PCCB, MMP28, CCDC187, LRIG1, DAGLA, GTF3C3, SLC2A6, PGM2, RAC2, MCFD2, ANXA5, SLC25A22, PIWIL2, NLRP2, COL16A1, MOSPD1, MAP7D3, DYNLL1, IQCF1,
PNKD, SLC34A3, SLC17A4, MEX3C, ZNF597, CAPRIN2, SH3BP1, PYY, TEDC2, EGR4, CD164L2, ARHGEF10L, SLC22A12, IRAK1BP1, KLHDC4, SPSB1, ANO9, ACTN4, HES7, AMPD2, GZMB, ZNF775, TTR, DIPK1A, ADAMTS15,
PKP1, KSR2, TBC1D14, RALGPS2, ZFR2, ALDH1A2, OR7E24, MAGEB6, TMCC1, CD2, PCBP4, SLC22A7, KLHL1, DEGS1, HHATL, PLP2, BPNT2, PIGQ, NHLRC4, NABP2, RNF41, LINGO3, TLCD3B, SNAP29, PI4KA,
HAX1, BTK, MFHAS1, CABP4, OR2Y1, GOLGA4, GNG13, CDH15, RBM15, SLC2A1, COG1, LGI2, COL4A4, GFOD1, DOP1B, CR1, TDRP, NMUR1, DYRK2, NLRP3, RBMXL1, SIAE, LPAR5, LAYN, CFAP300,
MMS19, TAF9, CKB, RBFA, MYCBPAP, ALDH18A1, AKAP1, TOR1A, GRIN2A, HSF4, MOCS1, MARCHF9, DKK3, RP1L1, ALDH9A1, WBP2, H3-4, STARD8, RORA, SLAMF7, JPH3, BAHD1, DAGLB, PDAP1, BUD31,
RAB33A, SMYD2, OBSCN, CPNE2, MOCOS, ZCCHC10, CRTC3, SCFD2, PSAPL1, SDHC, ERH, TUBB2A, HNRNPA0, ZNF787, LEFTY1, CWF19L1, DENND5A, UBE3A, RPIA, OAT, OR8G5, RBM34, SULT1C4, CCDC43, ACHE,
NIPA1, SLC26A9, CDC42BPG, MIPEP, PTGFR, TARP, PDIA2, ZNF892, SH2D1B, SMCHD1, CEMIP, SEMA3F, PTPRCAP, JPT1, MAP2K5, TTC13, ARV1, AFMID, TBCE, CCDC194, FA2H, RNF112, SEC61G, MRPL40, CNTFR,
HDAC1, GSDMA, KCNA1, PCNX2, MAPK8, LY75-CD302, TMEM235, TACR2, CATSPERT, SWT1, TRMT1L, RPAP3, MYO9B, HAUS8, KCNV1, BAIAP2, GRIFIN, NUDT21, OGFOD1, NHEJ1, SBK1, SFRP1, CCER2, TNNI3, DNAJB1,
PDLIM4, TTYH3, GMEB2, DEFB105B, ATP6V1C1, MIS12, KRT80, CDC42EP4, PEMT, KCTD10, UBE3B, CALHM1, SLC38A12, NACC2, TIMM22, GRPEL1, NDUFB11, DERL2, KCNK7, CDK6, DNAAF6, OR52K2, SHANK3, EVI5, SHF,
ARL6, ASB7, GJC2, SLPI, LRRN2, CERS6, KRTAP5-2, UGP2, STK39, PCBP3, IQCC, TAS2R10, ZNF260, STEAP2, USP46, CRYL1, NTAQ1, LGALS14, FOS, SKA3, MRPL57, PPP5C, SIGLEC15, UCP3, LTC4S,
KCNA3, SDHB, LGALS3, CXCL12, ZNF566, PSME2, ANPEP, RNF31, WDR20, SULF1, STARD6, TPD52, STOX1, DCAF15, NME2, RPL26, CIB3, RIN1, CTAG1B, ALPK3, HPS1, GBP2, PLXNB2, OR10AG1, FBXL15,
POU5F1, ATAT1, ST8SIA1, PPP1R2B, REM1, CDC42EP2, CCNJL, SLC24A3, PTK2B, DNAAF5, TESC, CAPN2, ERC2, TAC4, NCAPH2, LMF2, TMTC2, PUM3, ZNF233, ZNF569, PGAP3, ACR, MRPL12, KLF17, KRTAP4-1,
KCNE3, TP53RK, KRT79, MST1R, ARHGDIG, ALOX12, JKAMP, L3HYPDH, ADAP2, PKD1L2, ARRDC5, CFAP73, TWF2, WDR6, HAMP, MYO1D, UQCC1, NDUFB8, ZNF395, HEYL, YDJC, CYP51A1, SH3TC1, PIK3AP1, SPAG1,
RPL15, LMOD1, FBXO40, PRRC1, PDXK, SLC23A3, LRRC14, RECQL4, NLGN1, ZYX, SLC10A4, CDK2AP1, ACSS1, SNX14, FOXN4, OR10G3, ADAP1, ARL4A, ANTKMT, SUZ12, ARHGDIB, DLX3, SAA4, APOB, SPMAP2,
NFILZ, SLC35G2, LYPD1, TRAPPC10, ANTXRL, IL7, CMC4, TDRD5, PGRMC2, HSD17B12, ADGRA3, RGS17, JAM3, ST6GAL2, MICOS13, PRKD2, BRDT, SETDB1, NUDT15, MANEA, MCRIP1, SLC7A7, MED31, PMS1, ORMDL1,
FABP5, STX5, HSD17B8, CHAC1, JAGN1, CRYZL1, CYP27B1, MORN3, KRT14, GREB1L, ZPBP2, CYP1A2, MIER2, ROS1, TRADD, FBXL8, HSPE1, OPTC, WFDC1, FUOM, MTRF1L, BEX4, LDHB, HCAR3, GLYCTK,
NRARP, HSD11B2, PPP1R12B, TIMP3, NKD1, SYNGR3, LCN12, NUDT18, HMBOX1, SMG9, MMP14, ANGPT2, TMEM190, KANSL1L, PDHA1, ITGB8, DDA1, MUC6, SLC7A1, OR10A2, TMEM126B, NPY4R2, HGSNAT, DUSP11, SPAM1,
PRKCD, HPCAL4, CD22, GSC2, NOTCH1, IL2RB, RASGRF1, STK33, IDI2, KLF12, MAP3K9, MYL3, FBXO36, CABP2, CHRNB4, TCERG1L, HAUS7, PSMD9, TEX46, PCNA, HECW1, ADGRG3, PSAT1, ASB16, ADAMTSL4,
CCDC185, FAM111A, C1QTNF3, WDR36, OR51Q1, TMEM100, MAPKAPK3, CAPN11, SCYL2, PPL, ST8SIA6, ALDH1A1, CCNT2, STK16, GLB1L, HAAO, STOML2, RAB6B, GSX1, OR4D10, ZBTB8B, OBSL1, INMT, GPATCH1, B4GALT3,
DSG2, NKX6-3, GPNMB, OR7G2, TOX4, RPS6KB2, LIAT1, CIART, NUP54, HBP1, MCUB, C1QTNF1, OR56A4, RPL35, ZBED4, UBR7, CHGA, TCF3, CYP4F8, ATP6V0B, IGFBP6, ZNF354A, LNX1, EZH1, NFAM1,
KIF20B, DYNLRB1, TRPV4, STAT5A, SDHD, TIMM8B, SMAD1, NPPC, EPB41, VPS35L, CCN3, NARS2, HPN, SRPX2, SHFL, SH3BGRL3, PDK2, SH3D19, DDX25, PUS3, PITX3, HSPA13, COL6A5, R3HCC1, ATP5F1D,
AFF2, AMZ1, PEBP1, TNFSF12, ARPC5, EP400, RNF186, DRAXIN, TPSB2, VPREB3, VN1R4, RPL11, MS4A3, NLRC4, CSTB, QRFP, SRRM4, OR51E1, NEURL1B, PABPN1L, CYP4F3, EMP3, CTDNEP1, RNF144A, TYRP1,
MIS18A, AP5S1, TRIM45, CLYBL, ABLIM2, PRMT6, SCRN2, DMAP1, DENND4B, TM4SF20, SLC22A3, KLRC1, TUBA4A, CEP295NL, BBS1, FAIM, SEC24B, CZIB, ATP2B4, TNFSF11, TMEM63C, OGFR, TIMM13, DDX50, JHY,
OR10G9, TOM1L1, ZNF276, INSL3, SLC25A15, RAB15, SH2B1, OVOL1, PBX4, MED11, HMX2, PXDN, SLC6A5, PRKAG3, CTSD, CDKN2D, PRDM11, ZNF551, NHERF2, ARAP1, RNF225, POU2AF1, GFRA1, AP5B1, KLHL17,
KANTR, PRICKLE2, TWIST1, RWDD2A, MICA, CERS1, CLPSL2, FXYD1, CAMK2A, SMTN, NAAA, ACSL4, DDX59, EXTL3, STK11, IFT22, TAS1R2, PRSS27, CCDC13, DSG1, SRMS, DENND1A, LZIC, ANKRD44, LHCGR,
DEDD2, SNIP1, CAGE1, RIOK1, DROSHA, REC114, ATP6V0D1, LCAT, NKD2, CRYBB3, PTPN14, SLC11A1, TIMELESS, CAPRIN1, XAB2, SBF2, TTC7A, ABCC10, TOMM20L, HES3, USP29, RIN2, RINL, CKS2, SLC45A1,
CFAP43, ITPRIP, ARL14EP, RPRM, ACAA1, LELP1, OR8B12, CCDC141, DMRT1, SEC16A, SEPTIN14, GAR1, KCNH6, ZNF469, CHN1, DNAJB8, PRDX3, FBN2, PCSK4, FKBP1B, TMEM179B, KAT7, RIMS1, TMEM200A, DGKA,
FOXJ1, NSD2, ENTPD3, LY6D, CFAP100, TANK, MOSPD3, SPIB, MYO1A, CALM1, MTFP1, CDIP1, GCDH, STAT3, CACNA2D1, PDCD7, MIMS1, RNMT, CADM3, EFEMP2, CAMK1D, KDM6A, PCP4L1, LGI4, ARHGEF25,
DSCAM, WWC1, C5AR1, ARL8A, SST, SLC22A6, NSUN3, RNASEH2A, SLC9A8, FAM89A, HCRTR1, CDK17, TOMM70, METAP1, IFNGR1, C5, AKNA, KCTD21, CHUK, SIDT2, HEXD, CDK5RAP2, MYL9, RAB4A-AS1, CAPN9,
RBBP8NL, F2R, SP5, CYP2R1, BMPR2, COX7A2, PCDH20, ARHGAP25, PROM1, TSKU, SLC25A47, HSP90B1, LRCOL1, RTL1, RIMOC1, EFNB3, ZMYND8, TFIP11, STOML1, CLDN3, NOPCHAP1, SYT13, SPTB, AGTR1, FAM163A,
THRSP, GUCA1B, CRNN, PROSER3, PDIA5, HSPB6, PGGHG, RETREG1, MED30, SLC26A5, KCNC3, SLC60A2, TPM1, ABCA13, ALKBH5, RXFP4, SLC9A3, FSD1, THOP1, DTYMK, SMAP1, IL17RC, PODXL, ZFP82, SMYD3,
HYAL2, SELPLG, SUSD6, MMP1, CTDP1, TTBK2, PLPBP, MEOX1, SLC35F2, APP, CACNG5, TMT1A, MDGA1, KIF17, SH2D5, GOT1L1, CRYAB, RNF138, S100G, SLC38A7, PITRM1, TCEA3, EFEMP1, PACS1, OLIG2,
AADACL4, RERE, RAD21, OR52A5, TEX30, MEDAG, LY6H, SIGIRR, PRR35, TLX2, KRT24, EEF1B2, NDUFS1, SOX17, SMIM40, HTR1F, CNMD, PIDD1, FDX2, PHACTR2, SMIM39, ITGA4, ARFGEF2, RPP25L, KLF1,
DNAJA4, ABHD14A, MGST2, PRR22, NIBAN3, PITX2, COLEC11, NEK3, RNF183, WDR83OS, PALD1, NSF, APAF1, EPB41L5, SELENOP, SLC16A7, CAMTA1, ANK2, TIAM1, CDCA8, NRIP3, TMEM214, PITPNB, SLC35C1, EEF2,
POP5, SRF, EXTL2, P2RX5, CCDC159, TMEM86B, ZG16B, GLS2, SMIM5, S1PR2, CD200R1, LAMP1, NOB1, LPP, VEZT, FGD6, ZNF641, NLRP1, GREB1, SBSPON, THEM6, TNKS, UNG, ACSS3, NPW,
ACOT12, SCML4, LENG9, SLC6A3, TOP2A, FLT3LG, COL25A1, ARHGDIA, LRFN4, CATSPERG, GTF2I, FLNA, TAAR5, IBA57, MRM1, TTF2, RERGL, CLDN17, MMRN2, TXNDC2, REX1BD, ASPDH, HNRNPC, LIN28B, TAF8,
SLC22A8, UCMA, SP2, ZC3HAV1L, POU3F1, MYO3B, SLC10A7, KIF12, PRKDC, CXCR4, MCM4, MMP16, EPHB4, TRIP12, ATP8A2, SCAF1, JPH2, NOL4L, CPSF4L, PHF14, COXFA4, CRX, KCTD7, PSMA5, CPEB1,
FAM167A, AMDHD2, BAIAP2L2, ZNF518B, LRRFIP1, GUK1, AVPR1B, TENT2, BHLHE40, APEH, ACADSB, ARF4, ASF1A, FOXD3, RPS6KA1, EEF1AKMT1, CLEC2D, TLL2, TESMIN, VAPB, JSRP1, ETS1, PGM5, SLC10A3, CRYGA,
BOD1L2, PPFIA1, FIZ1, TBX5, LY6E, EFCAB10, ASTL, NUP107, TTC12, PPFIBP1, SMPD1, TMEM69, ABCA9, ANKRD11, CEP55, NPHS1, TMEM97, RRP12, FERMT1, WDR54, ZNF570, PRSS56, LPAR1, COL8A2, TAOK1,
RSRP1, PDE4DIP, SELENOO, LDAH, SYT10, HEY2, TRPM1, FGF3, DNAJB12, H2AZ2, PLAGL1, ACADM, WFDC13, DNAJA3, VASN, HOMER2, EXT2, TMEM183A, FFAR4, GAREM2, SECTM1, TARS1, MAP3K14, AGO1, PPP2CA,
GSTM3, CPSF2, ASCC1, RHOBTB2, IPO13, CMTM8, PRPH2, RWDD4, COL4A3, ESS2, NPHP3, LAMA5, OR5M3, SBNO1, TEX22, SPATA31A1, DNAJC14, MTCL2, GJB2, TUBGCP6, AMER1, LDOC1, ABHD6, TTPA, PSMB2,
FAM90A19, PAM16, MRPS34, CIMIP2B, GPR139, SPACA4, STX4, CCDC200, ERBB3, IGFBP1, ISOC2, PUF60, PRLH, LOXHD1, CBX3, PNLIPRP2, ATP12A, CTTNBP2, PRNP, WDR1, CCDC87, CCS, CPXM1, MAGEB2, FTCD,
GNG10, FERRY3, GOLGA7, PLCD1, RELL1, RHOQ, OR4C6, PDE8B, LDLRAD3, TIRAP, TEX26, RAP1GAP, IGFLR1, IGF2, UBAP1L, TK1, GDF10, FOLR2, OR51E2, OR51C1, STX1B, ZBTB7C, SOCS4, BPNT1, KRT6C,
CHCHD4, EFS, CLPP, GPBAR1, SPEM2, TRIM22, CIMIP4, CSNK2B, GGNBP2, KCTD11, TGFB1, ELL2, EPB42, ECE1, GTPBP6, PEX12, SLC25A23, SNED1, EPPIN, APBB3, SLC35A4, CSRP1, ILK, CEP72, PTMA,
CATSPERQ, PUS1, MBD5, SMIM3, MRGBP, ADI1, SPMIP1, N4BP2L2, PIK3R6, FADS6, UQCR11, CCL2, UCP1, SFRP2, SNRPD2, CLCF1, KCNJ6, STAT4, CHST10, RARG, ARRDC4, RMP64, GLMN, HDAC6, ARHGEF15,
CCNB1, ACVR1C, ZBTB14, STN1, SUV39H2, HMCN2, P2RY4, PRR15, PEAK1, SLC37A4, CLSTN1, LYNX1, MOGAT2, NCK1, APEX1, WEE1, OSGEP, SLC7A10, ESRP1, ATP5MGL, AKT1, RFWD3, TRNAU1AP, ENTREP1, CCDC85B,
KCNQ2, CDKN2AIP, BCL11B, ACSF2, AJM1, DDX56, GSK3A, RPUSD4, SIRAL1, PRKCH, STAT5B, METTL17, TCTN2, NT5C, TMEM207, PER3, TECPR2, CCDC102A, CINP, HOXB13, SLC25A39, MAFG, P2RY1, CCNT1, SPMIP11,
TMEM41B, P4HB, XKR8, UBE2L6, CEACAM21, MISP, LRRC25, BAG2, DUSP7, FOXN1, ADAMTS18, MED16, IGFALS, MYLK2, CAMKK2, ZNF121, RPP21, PTGES2, TMEM51, GRM2, PLA2G6, CEP15, ZMYM3, ARL6IP1, MRPS11,
TEX35, DCBLD1, ADRA1D, DAND5, CNOT1, CHST3, MYPOP, PLEKHG6, RCAN1, TRMT2A, RANBP1, FGFR3, FAM53C, LMO7, H2BC1, KIF7, PRPS2, GOLM2, LHX2, ANXA3, SLC2A5, CATSPER4, PRELID3A, PAFAH1B1, EHMT1,
TAF1D, ENTPD4, CCL27, SYNGAP1, MTCL1, LETMD1, DNAAF4, ZAR1L, KIAA0040, TDRKH, SPDYE21, SLC6A4, ANKS6, SLC5A10, RNF20, PARD6A, PTGS1, LPIN3, VPS26A, ZNF414, RSPH6A, LYG2, ZNF212, SLC35A3, SND1,
CDHR5, FUNDC2, FGD4, VTA1, STAP2, KIF9, SCARA5, PNOC, POM121, OR10A4, MUC5AC, RAPH1, HLF, PSMF1, GEMIN5, RCC2, CYP4F2, UBIAD1, CABCOCO1, LRRC74B, COL6A6, MTARC1, THEMIS2, SLAIN2, CFAP74,
KANK2, DGKG, LONRF2, COBL, BRD4, RPS7, YJEFN3, GHITM, ACTL9, TFCP2, CDK4, KRI1, HTR7, GRM8, CAMSAP1, MIF4GD, LMBR1L, OR4A16, BICRA, PRPS1L1, PTPRK, ASDURF, ATP8B2, RPL23, ARMH3,
MXD1, SUGCT, GLRA1, PUDP, PSMA2, MRPL32, TMPRSS9, PCIF1, SCARB1, PDE4C, PMEPA1, ZHX3, CD93, TAS2R40, TNNI2, UBL5, RAX, CCT8L2, IFT70B, LMO1, EGFL6, CTRL, ARF5, ZNF831, BFSP2,
CPT2, CIMIP2A, ZNF672, SH3BP5L, WNT7B, CLPTM1, POLR2E, MAN2A2, GNB1, FABP2, NOL3, PLK4, SLC39A11, CBLN3, FREM1, TEX2, GPX4, NEURL2, CPE, SUSD2, COX6B2, VRTN, CALML4, YIPF1, YBEY,
MCM3AP, PDLIM7, FBXO2, FBXO44, RIMS4, PLET1, HKDC1, WFIKKN2, PNMA8A, SKAP2, SENP6, CTXN1, SGCA, ESPL1, CYP21A2, NLRC3, AADACL3, KRR1, LYSMD2, LRATD1, ASB1, MMP12, SPATA25, SGPP2, LEPROT,
MYH6, EBF4, HOMER3, ABCC5, MBLAC1, CDC73, HAPLN3, CENPA, TEX101, RNF7, PIP5KL1, EPHX1, HNRNPK, TMEM17, SAMD12, SPPL2C, ATP2C2, GGA2, CORT, SURF4, NUP160, AOPEP, VWA1, RND2, TPD52L1,
HPCA, OR4D1, NUBP2, UBTFL1, LY86, WLS, CEPT1, DRAM2, IFNL2, MEI4, ECHDC2, ARFGAP1, PDZK1, CD160, TMEM256, TMTC1, MTPN, SH2D6, SRPK2, PCDH8, TAGLN2, HDAC10, KRABD3, FZD10, CMTM1,
MSMO1, CD79A, PIWIL4, ABCD2, ROBO2, PLCXD1, TMEM151A, TOMM40L, RFFL, PCDHA10, RASD2, CTBP1, GTPBP4, B3GAT3, RND3, NAALADL1, DUS1L, MAPK8IP1, BRF2, G6PC2, FHIP2B, CENATAC, RAB5A, DDR1, DPEP1,
KLHDC8B, OXTR, RIPOR1, FAM20B, GADD45A, DTNA, SMIM38, XTBD1, NTN3, SULT1C3, NUMB, AGMO, C3, ITGB1, AUNIP, USP11, ARSI, DPP4, TRIM6-TRIM34, DOCK11, KBTBD13, KRT84, NTN5, LMF1, GDPD1,
TRMO, LSM2, TRAF3IP3, GATAD1, TTLL2, AP1B1, IL11, ECT2L, C1QL4, MED17, SLC35B3, IL9R, PPM1H, PLIN1, FLII, ASCL5, TSPAN3, ITIH3, HTR3A, KDSR, ZNF365, GPR146, GLYAT, DNAJC5, SIM2,
CNGA1, RNASET2, LOC124905743, ZBTB48, XXYLT1, A4GALT, DEFB119, FANK1, MPHOSPH10, KANSL3, PRX, RNF123, FLRT3, ZSCAN18, KBTBD2, RIMBP2, EGR2, AP3D1, CARHSP1, FHL2, TNFAIP3, DUSP9, HLA-DOA, GALR2, VMA21,
BNIP5, BBX, ADGRF4, TRPA1, FUT4, MAT1A, PCDHB16, PDE1B, KPTN, S100A6, TERT, GAREM1, ATP8B1, RNF224, TAGAP, SERPING1, PCDHGA9, KDM1B, IFNGR2, MRPS26, DGCR6L, FLT1, ZFP62, HSPBP1, NELFB,
TMEM222, GATA4, PKD1, ZFAND2A, MAD2L2, PTS, COQ8A, SPEM1, DEPP1, BRD8, KIF20A, APCDD1, CYB5R1, NUF2, SLC7A6OS, PRMT7, TRNP1, DAB2IP, PDE6H, EIF4ENIF1, SLC39A14, NDUFAF2, MARCKS, HOXD8, LOC102724428,
AP3B2, SHOX2, NEMF, RNF212, GLT8D1, RAB13, LIN37, MLLT6, MLKL, GHSR, TRMT10C, PIK3C3, VSTM2B, ICAM1, HSPB2, ZNF473, TRANK1, TLR9, MYL2, SLC25A52, OR9I1, TRIM15, MAP3K7, DAZL, STUM,
TK2, THBS2, ARHGAP21, RBM39, TSGA10IP, PRLHR, ZC3H3, NRBP2, ZNF205, PRDM14, FXYD3, FAM234A, DTD1, ZSCAN21, ACE, INTS9, RGN, MEMO1, MATK, MFSD12, LAMA1, MAPK10, PLA2G2C, DNAJA2, TPM3,
ARK2C, SLC12A4, PTF1A, PLA2G1B, TTC6, PDZD4, CHD9NB, F12, ACTRT3, DSC3, SMIM35, SERPINA10, CILP2, TNP1, TPMT, CCDC71L, ANKRD37, LDHD, NUMBL, AIDA, PDCD2L, NDUFAF5, ESF1, ILDR2, HMGA1,
ALG14, PHF12, NCS1, TNNC2, IL6R, OPTN, TMEM176A, GMPPA, KDELR3, KLC3, PET117, KAT14, METTL26, RAB11A, PAQR5, LGMN, FATE1, EPHB2, ADH7, NPPA, SCRN1, DEPDC1, NUDT12, HSPH1, IP6K3,
GAS6, POU6F1, BCL3, CFAP206, MKRN2OS, APOE, PRKCSH, ANGPT4, CLEC4M, CNOT6, VRK2, SYDE1, BIRC3, SFRP5, SERPINH1, WDR4, NDUFV3, NRCAM, DEFB128, USP32, NMNAT1, NDUFS8, CHCT1, AKR7L, SLC66A1,
SPATA20, CHRFAM7A, SPMIP2, ADAR, SUDS3, CAMK1, GON7, BCL2L11, FAM174B, LRRK1, ATG9B, DAPP1, BRCC3, ITGAX, ACTR1B, COX5B, KLHDC8A, TUBGCP2, DHCR24, GABRG2, BHMT2, DMGDH, TOP2B, SPRR3, SLC35H1,
ALKBH3, INHA, LRPPRC, TMEM258, FEN1, OTOG, PPP1R15B, OSBP2, ROCK1, ZNF593, FST, CPB2, SNAI3, PDGFD, MCM6, MTRES1, EPHA4, BLVRB, FAN1, CCDC124, FBXO9, CILK1, ARSK, SKIC3, KAT2B,
TGFBR3, L2HGDH, DMAC2L, TMC8, TMEM91, HTR3B, ITGB2, DDR2, ARHGEF28, RGMB, IL6ST, ITPK1, CD9, UBR1, CIMIP2C, PLA2G2F, BECN1, MEGF6, KL, COXFA4L2, ICA1, NTRK3, PITPNM1, DMXL2, THG1L,
SLC27A5, THY1, ECI2, PDCL2, ANGPTL6, DKK2, KLHL30, XYLB, PRAP1, MS4A1, LINC02560, GOLM1, EFNA4, PYGB, DPY19L3, ZNF449, EDA, SBF1, TRMU, ZNF853, TNFRSF12A, RAB3GAP1, SYAP1, EIF1AD, ENTREP3,
NR2F1, WASL, ALDH3B2, SGTA, PEX5, OR51M1, NDUFAF8, SCT, BCL2L12, WDR46, MBTPS2, TSPAN14, ACOT11, SLC16A12, PDILT, TMA16, PLA2G5, FES, SUSD5, GTF3C5, COL1A1, COMT, LRCH4, FBXO24, PMS2,
AIMP2, NANS, MACIR, CRHR2, RIMKLB, OR2L13, LOC390937, ZNF169, BRSK1, PLEKHJ1, SF3A2, CDK14, B3GAT1, ZNF724, SLAMF9, TMC6, PTCH2, NKIRAS2, EIF2S3B, TRPM5, STRIP1, VPS9D1, AMBRA1, RTTN, PI15,
MRPL38, RALB, ZNRF4, SSTR2, TUFM, ELMO1, RBAK-RBAKDN, TNK1, SPRYD3, NELL1, WDR82, DHRS7C, MELTF, LCT, IDUA, FAM8A1, JTB, CCDC92B, LIN7C, PRDM2, KCNE4, DEFB124, DEPDC7, KIAA1549, DEFB123,
OTOL1, CPAP, KEAP1, POGK, PFKFB4, CADM1, PRKAB2, ING1, MYO15B, LYPD6B, SNCB, MBLAC2, POLG2, JRK, OXT, HSF1, PRDX5, HPX, IFI30, OR10X1, FAM114A1, MTNR1A, SEC23B, SLC12A7, COMMD5,
PPIB, MB21D2, FKBP11, ADGRA2, UST, CCDC171, GNE, SNCG, PFKP, C1QTNF4, PDZRN3, NCOR1, PIGL, ABCG1, HOXB2, MTDH, DENND2C, GFER, ATP8A1, MYH11, COPA, TEX28, SLC35F4, ORAI2, ADSS1,
TMT1B, ZSCAN5B, DHX9, CLN8, SRP54, MUCL3, NPSR1, CRH, INPP5J, TCF7L1, RAB40B, CCDC30, SRPX, GMFG, CLMN, SCG5, TXLNG, CCDC27, TREH, MBOAT2, RBP3, RAD23A, PALM, NGF, VWA3A,
CCDC117, RASSF1, LYPLA2, PADI2, CTDSPL, GATA2, COL6A1, OLFM2, PMFBP1, ONECUT3, CISH, FAM229A, TSSK3, MID2, ARAF, HELZ2, SURF6, ENO3, GMNN, FAM25G, PISD, KLF16, ELF5, ESRP2, MEGF9
